# (4S)-limonene synthase activity

Organism: Arabidopsis thaliana
Source: Gene Ontology annotations
Aspect: molecular function
Evidence codes: IDA direct assay

Catalysis of the reaction: geranyl diphosphate = (4S)-limonene + diphosphate.

Genes annotated directly (1):
- AT3G25810 (Terpenoid cyclases/Protein prenyltransferases superfamily protein): enables, IDA PMID:12566586

Identifier: GO:0050552
Synonyms: (-)-(4S)-limonene synthase activity
Parent terms: is a terpene synthase activity
